Organism: Homo sapiens
Source: ChEA3 tissue library, lung
Content: genes co-expressed with the factor in samples of this tissue

Co-expressed genes (300):
OLIG2, TRPM5, RP11-834C11.12, POU2AF2, ASCL2, IGSF21, RGS13, CHAT, CBLN2, GNAT3, TAS1R3, ESPN, BMX, MSTN, NMU, CLPSL2, HOXC9, RP11-434C1.4, PLEKHG5, IGHVII-60-1, UBE2QL1, TAS2R42, FOXI1, ANKRD63, EMILIN3,
TAS2R38, HEPACAM2, AVIL, DMRT2, OLIG1, HOXC4, POU2F3, OGDHL, IRAG2, HOXC10, B4GALNT4, GAL, KCNQ4, RBM38, PRDM13, GNG13, HMX2, HMX3, KIF1A, PRAME, TUBB2B, ANKRD13B, EPOP, NUCLEOLIN, PARP1,
KCNH2, NKX2-4, NXPH4, PIMREG, SNCB, ISM2, NOC2L, TMEM74, HOXD13, HOXC11, TAS2R8, TEDC2, RP11-640N20.6, SEMA6C, ANO7, CDK5R2, HOXA10, ABCC8, ADGRB2, HDAC2, PSD2, ANP32E, HOXC6, UBTF, ATAD2,
GPC2, SCML2, HPCA, HOXD3, AC018641.7, MARCKSL1, DPYSL5, MPP2, SEPTIN3, FAM43B, LIG1, DSCC1, KIFC1, BRSK2, H2AX, NKAIN1, KCNB2, NCAM1, RAC3, PDZD4, CCDC92B, TBX1, NKX2-5, SYNDIG1, LZTS1,
CDH22, HOXD9, RSPO4, ARNT2, CDCA5, LRRC14B, KCNJ4, CENPV, CNIH2, RCOR2, RP11-555K2.2, INCENP, DDN, MCM7, SCRT2, EFNA3, NRTN, IL17RB, MTHFD1, RAD54L, UBE2T, WDR62, CBX2, MSH2, EZH2,
ESPL1, CBX1, TIMELESS, PODXL2, COL11A2, NEFH, SRRT, PAQR4, DRD2, RASD2, LRRN2, BLM, NCAPD3, SMPD4, GAL3ST3, FEN1, RP4-604G5.3, RTN4R, ATAD3A, RIPPLY2, ADORA1, ARHGEF19, AZGP1P1, EN2, SRCIN1,
SH2D6, ILF3, CPLX3, SNRNP200, FAM171A2, KCNH3, KHK, CBS, MCM3, RASSF6, SLC18A3, POLD1, CPSF4, ZWINT, HES6, SRPK1, MEX3A, PPP5C, CERS6, EWSR1, SLC5A6, HNRNPM, TFDP1, PLEKHG4, ORC1,
RP1-302G2.5, MTMR2, PCDHB5, TYMS, NTN3, SOWAHA, ADD2, HMGA1P3, GTSE1, DDX11, RBFA, PAGR1, CDC45, C1QL4, SLC8A2, TMEM201, KIF18B, ZBTB12, SOBP, SPINDOC, TUBB, RIMBP2, RAB39A, KRTAP5-5, EIF4A1P13,
OR1J4, RP11-1100L3.4, E2F3, FECH, RP11-605F14.2, FBXO41, ACTP1, NUDCD1, GAREM2, CLK2P1, RP11-399N22.3, WRAP53, LINGO1, UBE2NP1, KCNC1, SKOR1, GSC, BUB1B, XPO5, CHAF1A, MAZ, NUP160, DLAT, SLC29A1, HS6ST3,
RP11-22B23.1, H2BW1, TAFA3, NCAPH, GPRIN1, ADAM11, RP11-83M16.4, HNRNPA2B1, SLC6A10P, MYBL2, LSM14B, FBL, STMN3, XKR7, KCNIP4, OR10P1, COL9A3, APLP1, ARHGAP33, CACNA1B, CHTF18, CHRNB2, CENPO, DGKZ, KIF22,
CDK11B, MCM2, TEX14BP, KDM1A, CDK8, MACROH2A2, APOBEC1, BRME1, LIN9, FOXO6, RUVBL1, CAMKV, ZNF775, FANCA, RFC5, ACTL6B, HTR3E, KLHL17, ATG5, DTL, GALNT14, RFC3, JPH3, SCRT1, RECQL4,
TUBG1, CRMP1, CTNNA2, SAE1, AC152010.1, ATP6V0E2, HTATSF1, KCNQ2, HCN3, AASDHPPT, AGK, NYAP1, PRPF31, CHERP, PUSL1, MCM10, SNRPA, SNAP25, CDCA8, FBXL6, DLGAP3, AC009238.8, TXNL4A, DARS2, FEZF1

Transcription factor: HOXC5 (homeobox C5)
